Organism: Homo sapiens
Source: Harmonizome dataset HMDB Metabolites of Enzymes
Set type: metabolite
Association: protein-metabolite associations by manual literature curation
Measurement: association by literature curation

Genes (34):
- PNLIPRP2 (pancreatic lipase related protein 2 (gene/pseudogene))
- P4HB (prolyl 4-hydroxylase subunit beta)
- LIPA (lipase A, lysosomal acid type)
- MOGAT2 (monoacylglycerol O-acyltransferase 2)
- CPT1A (carnitine palmitoyltransferase 1A)
- APOB (apolipoprotein B)
- PNLIPRP1 (pancreatic lipase related protein 1)
- LIPC (lipase C, hepatic type)
- DGAT2 (diacylglycerol O-acyltransferase 2)
- PLB1 (phospholipase B1)
- CD36 (CD36 molecule (CD36 blood group))
- APOE (apolipoprotein E)
- PNPLA3 (patatin like domain 3, 1-acylglycerol-3-phosphate O-acyltransferase)
- MOGAT1 (monoacylglycerol O-acyltransferase 1)
- LIPE (lipase E, hormone sensitive type)
- PNLIP (pancreatic lipase)
- MTTP (microsomal triglyceride transfer protein)
- CPT1B (carnitine palmitoyltransferase 1B)
- APOC3 (apolipoprotein C3)
- LIPF (lipase F, gastric type)
- SLC27A1 (solute carrier family 27 member 1)
- MGLL (monoglyceride lipase)
- CEL (carboxyl ester lipase)
- APOA1 (apolipoprotein A1)
- DGAT1 (diacylglycerol O-acyltransferase 1)
- CETP (cholesteryl ester transfer protein)
- LIPG (lipase G, endothelial type)
- CES1 (carboxylesterase 1)
- APOA5 (apolipoprotein A5)
- MOGAT3 (monoacylglycerol O-acyltransferase 3)
- APOA4 (apolipoprotein A4)
- PNPLA4 (patatin like domain 4, phospholipase and triacylglycerol lipase)
- CPT2 (carnitine palmitoyltransferase 2)
- LPL (lipoprotein lipase)

Gene set: TG(14:0/22:5(7Z,10Z,13Z,16Z,19Z)/20:3n6)
Link: http://www.hmdb.ca/metabolites/HMDB42889
